Organism: Homo sapiens
Source: Harmonizome dataset PFOCR Pathway Figure Associations 2023
Set type: pathway

Genes (8):
HIPK2, LEF1, NLK, POP1, TCF3, TCF4, WNT1, WNT3

Set: PMC3193496__F2
HIPK2 and NLK/LIT-1 in Wnt signaling (Pathway Figure Optical Character Recognition, )
Study: PMC3193496
Link: https://pfocr.wikipathways.org/figures/PMC3193496__F2.html
